Organism: Macaca mulatta
Source: Gene Ontology annotations
Aspect: biological process
Evidence codes: IEA electronic annotation

Genes annotated directly: involved in, IEA (5):
- CCDC39 (coiled-coil domain 39 molecular ruler complex subunit)
- DNAAF1 (dynein axonemal assembly factor 1)
- NPHP3 (nephrocystin 3)
- PKD2 (polycystin 2, transient receptor potential cation channel)
- ZIC3 (Zic family member 3)

GO term: determination of liver left/right asymmetry
Determination of the asymmetric location of the liver with respect to the left and right halves of the organism.
Identifier: GO:0071910
Parent terms: is a determination of left/right symmetry; part of liver development
